Organism: Candida dubliniensis CD36
Source: Gene Ontology annotations
Aspect: biological process
Evidence codes: IEA electronic annotation

Genes annotated directly (3):
- MOB1 (Mob1p): acts upstream of or within, IEA
- SLA2 (Sla2p): acts upstream of or within, IEA
- CD36_87640 (uncharacterized protein): acts upstream of or within, IEA

Further genes annotated to more specific terms (110):
- ACF2 (Acf2p)
- APE2 (metallo-aminopeptidase)
- APL2 (Apl2p)
- APL4 (Apl4p)
- APL5 (Apl5p)
- APM1 (Apm1p)
- APM4 (Apm4p)
- APS3 (Aps3p)
- BNI1 (formin)
- BUD7 (exomer complex subunit)
- CBK1 (serine/threonine protein kinase)
- CD36_00260 (retromer subunit)
- CD36_00590 (t-SNARE syntaxin)
- CD36_00870 (uncharacterized protein)
- CD36_02090 (karyopherin beta)
- CD36_03260 (putative serine/threonine protein kinase)
- CD36_07070 (uncharacterized protein)
- CD36_07160 (importin-alpha export receptor)
- CD36_10560 (microtubule-binding protein)
- CD36_11080 (uncharacterized protein)
- CD36_13020 (uncharacterized protein)
- CD36_16800 (uncharacterized protein)
- CD36_17180 (uncharacterized protein)
- CD36_17650 (uncharacterized protein)
- CD36_18160 (uncharacterized protein)
- CD36_26360 (uncharacterized protein)
- CD36_26470 (Arf family guanine nucleotide exchange factor)
- CD36_29240 (uncharacterized protein)
- CD36_29310 (centrin)
- CD36_30650 (uncharacterized protein)
- CD36_32450 (uncharacterized protein)
- CD36_33920 (uncharacterized protein)
- CD36_34770 (uncharacterized protein)
- CD36_40470 (uncharacterized protein)
- CD36_42340 (uncharacterized protein)
- CD36_43370 (uncharacterized protein)
- CD36_45670 (uncharacterized protein)
- CD36_46130 (sorting nexin 1)
- CD36_50180 (karyopherin alpha)
- CD36_50560 (E2 ubiquitin-conjugating protein)
- CD36_52030 (uncharacterized protein)
- CD36_53850 (uncharacterized protein)
- CD36_54200 (ESCRT-II subunit protein)
- CD36_54240 (membrane insertase)
- CD36_60370 (uncharacterized protein)
- CD36_61340 (uncharacterized protein)
- CD36_63410 (VPS18 family protein)
- CD36_70550 (uncharacterized protein)
- CD36_71500 (uncharacterized protein)
- CD36_81600 (coatomer subunit alpha)
- CD36_82060 (uncharacterized protein)
- CD36_86720 (translocon subunit)
- CDC14 (phosphoprotein phosphatase)
- CHC1 (clathrin heavy chain)
- CLC1 (Clc1p)
- CMD1 (calmodulin)
- CRM1 (exportin)
- GDI1 (Gdi1p)
- GEA2 (Arf family guanine nucleotide exchange factor)
- GGA2 (phosphatidylinositol 4-phosphate-binding protein)
- HSE1 (ESCRT-0 subunit protein)
- IPL1 (aurora kinase)
- IST1 (Ist1p)
- KAP120 (Kap120p)
- KIP2 (Kip2p)
- LKH1 (bifunctional aminopeptidase/epoxide hydrolase)
- MEC1 (protein kinase)
- MTR10 (Mtr10p)
- MYO2 (myosin 2)
- NMD5 (Nmd5p)
- PEP12 (SNAP receptor)
- PEP8 (retromer subunit)
- PEX7 (Pex7p)
- PGA63 (Pga63p)
- RAS1 (Ras family GTPase)
- RGD1 (Rgd1p)
- RSP5 (NEDD4 family E3 ubiquitin-protein ligase)
- SAR1 (Arf family GTPase)
- SEC15 (Rab GTPase-binding exocyst subunit)
- SEC21 (coatomer subunit gamma)
- SEC23 (GTPase-activating protein)
- SEC24 (COPII subunit)
- SEC26 (coatomer subunit beta)
- SEC27 (coatomer subunit beta')
- SEC34 (Golgi transport complex subunit)
- SEC61 (translocon subunit)
- SEC62 (Sec63 complex subunit)
- SNF7 (ESCRT-III subunit protein)
- SRP101 (Signal recognition particle receptor subunit alpha)
- SSH1 (Ssh1p)
- SSO2 (syntaxin)
- TLG2 (Tlg2p)
- TOM20 (Tom20p)
- TOM22 (Tom22p)
- USO1 (Uso1p)
- VPS16 (tethering complex subunit)
- VPS17 (retromer subunit)
- VPS2 (ESCRT-III subunit protein)
- VPS20 (ESCRT-III subunit protein)
- VPS22 (ESCRT-II subunit protein)
- VPS23 (ubiquitin-binding ESCRT-I subunit protein)
- VPS24 (ESCRT-III subunit protein)
- VPS27 (ESCRT-0 subunit protein)
- VPS28 (ESCRT-I subunit protein)
- VPS35 (retromer subunit)
- VPS36 (ESCRT-II subunit protein)
- VPS4 (AAA family ATPase)
- VPS41 (Vps41p)
- VTI1 (v-SNARE protein)
- YPT31 (Rab family GTPase)

GO term: intracellular protein localization
Any process in which a protein is transported to, or maintained in, a specific location.
Identifier: GO:0008104
Synonyms: cellular protein localisation; cellular protein localization; protein localisation
Parent terms: is a macromolecule localization
Child terms with annotated genes: intracellular protein transport (80); protein transport (90); protein localization to organelle (37); maintenance of protein location (4); protein insertion into membrane (3); protein localization to membrane (9); protein localization to cell division site (2); protein localization to cell tip (3); protein localization to cell periphery (13)
